# absent seminal vesicle

Organism: Mus musculus
Source: Mouse Genome Informatics, Mammalian Phenotype annotations of single-gene genotypes

absence of the two folded, sac shaped, glands that is a diverticulum of the ductus deferens

Genes whose perturbation gives this phenotype (15):
- Aimp1 (aminoacyl tRNA synthetase complex-interacting multifunctional protein 1): Aimp1<em1(IMPC)Tcp>/Aimp1<em1(IMPC)Tcp>
- Dlg1 (discs large MAGUK scaffold protein 1): Dlg1<tm1Taki>/Dlg1<tm1Taki> PMID:17435047
- Lamc1 (laminin, gamma 1): Lamc1<tm1Umr>/Lamc1<tm1Umr> PMID:12015298
- Micu3 (mitochondrial calcium uptake family, member 3): Micu3<em1(IMPC)Mbp>/Micu3<em1(IMPC)Mbp>
- Nhlh2 (nescient helix loop helix 2): Nhlh2<tm1b(KOMP)Mbp>/Nhlh2<tm1b(KOMP)Mbp>
- Pax2 (paired box 2): Pax2<tm1Pgr>/Pax2<tm1Pgr> PMID:8575306; Pax2<tm1Mbu>/Pax2<tm1Mbu> PMID:10934015
- Kiss1r (KISS1 receptor): Kiss1r<tm1Coll>/Kiss1r<tm1Coll> PMID:14573733; Kiss1r<tm1Gstn>/Kiss1r<tm1Gstn> PMID:14652023; Kiss1r<tm1.1(KOMP)Vlcg>/Kiss1r<tm1.1(KOMP)Vlcg>
- Egr1 (early growth response 1): Egr1<tm1b(NCOM)Mfgc>/Egr1<tm1b(NCOM)Mfgc>
- Emx2 (empty spiracles homeobox 2): Emx2<tm1Sia>/Emx2<tm1Sia> PMID:9165114
- Ar (androgen receptor): Ar<tm1.1Verh>/Y PMID:14745012; Ar<tm1.1Jdz>/Y PMID:16326839; Ar<tm1.1Jdz>/Y PMID:17317769; 1 more
- Slc25a18 (solute carrier family 25 (mitochondrial carrier), member 18): Slc25a18<tm1b(KOMP)Wtsi>/Slc25a18<tm1b(KOMP)Wtsi>
- Tyr (tyrosinase): Tyr<c-47H>/Tyr<c-47H>
- Neurl4 (neuralized E3 ubiquitin protein ligase 4): Neurl4<em1(IMPC)Mbp>/Neurl4<em1(IMPC)Mbp>
- Foxp3 (forkhead box P3): Foxp3<sf>/Y
- Fgf10 (fibroblast growth factor 10): Fgf10<tm1Wss>/Fgf10<tm1Wss> PMID:12941620

Identifier: MP:0003642
Synonyms: absent seminal gland
Parent terms: is a abnormal seminal vesicle morphology
